# cell proliferation involved in metanephros development

Organism: Mus musculus
Source: Gene Ontology annotations
Aspect: biological process
Evidence codes: IMP mutant phenotype

The multiplication or reproduction of cells, resulting in the expansion of the population in the metanephros.

Genes annotated directly (2):
- Gpc3 (glypican 3): acts upstream of or within, IMP (occurs in metanephros) PMID:10402475
- Ptch1 (patched 1): acts upstream of or within, IMP (occurs in metanephros) PMID:19809516

Further genes annotated to more specific terms (6):
- Bmp7 (bone morphogenetic protein 7)
- Osr1 (odd-skipped related transcription factor 1)
- Stat1 (signal transducer and activator of transcription 1)
- Pdgfrb (platelet derived growth factor receptor, beta polypeptide)
- Pdgfb (platelet derived growth factor subunit B)
- Shh (sonic hedgehog signaling molecule)

Identifier: GO:0072203
Parent terms: is a cell proliferation involved in kidney development; part of metanephros development
Child terms with annotated genes: metanephric mesenchymal cell proliferation involved in metanephros development (3); metanephric glomerular mesangial cell proliferation involved in metanephros development (2); metanephric cap mesenchymal cell proliferation involved in metanephros development (1)
